chromosomal region (GO:0098687)
Saccharomyces cerevisiae, YeastEnrichr library GO Cellular Component 2018

Set type: genes annotated to a Gene Ontology cellular component

Genes (33):
- RFA3 (Rfa3p)
- SLX5 (SUMO-targeted ubiquitin ligase complex subunit SLX5)
- RFA1 (replication factor A subunit protein RFA1)
- GCN5 (histone acetyltransferase GCN5)
- SUB2 (ATP-dependent RNA helicase SUB2)
- PSH1 (ubiquitin-protein ligase PSH1)
- RLF2 (Rlf2p)
- KRE28 (Kre28p)
- HRR25 (serine/threonine protein kinase HRR25)
- DBF4 (protein serine/threonine kinase activating protein DBF4)
- HPR1 (Hpr1p)
- FUN30 (DNA-dependent ATPase FUN30)
- SGO1 (Sgo1p)
- SRC1 (Src1p)
- HIR1 (Hir1p)
- SLD3 (Sld3p)
- ZIP1 (Zip1p)
- RAD5 (DNA helicase RAD5)
- CDC7 (serine/threonine protein kinase CDC7)
- RTS1 (protein phosphatase 2A regulatory subunit RTS1)
- EST3 (telomerase subunit EST3)
- MPH1 (3'-5' DNA helicase)
- PLC1 (phosphatidylinositol phospholipase C)
- CBF1 (Cbf1p)
- SIR3 (chromatin-silencing protein SIR3)
- MTE1 (Mte1p)
- MFT1 (Mft1p)
- CSM1 (Csm1p)
- RFA2 (Rfa2p)
- THO2 (Tho2p)
- DCC1 (Dcc1p)
- CAC2 (Cac2p)
- SLD7 (Sld7p)
